Organism: Homo sapiens
Source: miEAA, NPInter mature

microRNAs (1):
hsa-miR-8075

microRNA set: hsa circRNA 101996
